MRPS2
Homo sapiens, Enrichr library BioPlex 2017

Set type: proteins that physically interact with the named protein or belong to its complex
Resource: http://bioplex.hms.harvard.edu/

Genes (20):
- AURKAIP1 (aurora kinase A interacting protein 1)
- E4F1 (E4F transcription factor 1)
- MRPS11 (mitochondrial ribosomal protein S11)
- MRPS15 (mitochondrial ribosomal protein S15)
- MRPS23 (mitochondrial ribosomal protein S23)
- MRPS27 (mitochondrial ribosomal protein S27)
- MRPS28 (mitochondrial ribosomal protein S28)
- MRPS31 (mitochondrial ribosomal protein S31)
- MRPS34 (mitochondrial ribosomal protein S34)
- MRPS5 (mitochondrial ribosomal protein S5)
- MRPS7 (mitochondrial ribosomal protein S7)
- MRPS9 (mitochondrial ribosomal protein S9)
- RBM42 (RNA binding motif protein 42)
- RPL6 (ribosomal protein L6)
- TPD52 (tumor protein D52)
- TPD52L2 (TPD52 like 2)
- TRA2A (transformer 2 alpha homolog)
- TRMT10B (tRNA methyltransferase 10B)
- ZBTB48 (zinc finger and BTB domain containing 48)
- ZNF133 (zinc finger protein 133)
